Organism: Homo sapiens
Source: IntOGen compendium of mutational cancer drivers

Drivers (11):
- CDKN1A (cyclin dependent kinase inhibitor 1A): loss of function, (3% of 65 samples, TCGA_WXS_CHRCC)
- FLT4 (fms related receptor tyrosine kinase 4): activating, (3% of 65 samples, TCGA_WXS_CHRCC)
- GRM3 (glutamate metabotropic receptor 3): activating, (3% of 65 samples, TCGA_WXS_CHRCC)
- KMT2D (lysine methyltransferase 2D): activating, (5% of 43 samples, PCAWG_WGS_KIDNEY_CHRCC)
- MTOR (mechanistic target of rapamycin kinase): activating, (5% of 43 samples, PCAWG_WGS_KIDNEY_CHRCC); (3% of 65 samples, TCGA_WXS_CHRCC)
- PTEN (phosphatase and tensin homolog): loss of function, (6% of 65 samples, TCGA_WXS_CHRCC)
- ROBO2 (roundabout guidance receptor 2): loss of function, (3% of 65 samples, TCGA_WXS_CHRCC)
- SDHA (succinate dehydrogenase complex flavoprotein subunit A): activating, (3% of 65 samples, TCGA_WXS_CHRCC)
- TP53 (tumor protein p53): loss of function, (9% of 43 samples, PCAWG_WGS_KIDNEY_CHRCC); (23% of 65 samples, TCGA_WXS_CHRCC)
- TSC2 (TSC complex subunit 2): activating, (5% of 43 samples, PCAWG_WGS_KIDNEY_CHRCC); (3% of 65 samples, TCGA_WXS_CHRCC)
- UBR5 (ubiquitin protein ligase E3 component n-recognin 5): loss of function, (3% of 65 samples, TCGA_WXS_CHRCC)

Gene list: Driver genes in CHRCC
Parent terms: is a Cancer driver genes, all tumour types
